SETD2 (Homo sapiens): relations recorded in curated interaction databases

SETD2 interacts with ABTB2 (BioGRID) [PMID 33961781]; APEX1 (BioGRID) [PMID 34079125]; ARAF (BioGRID) [PMID 33961781]; ARHGEF10 (IntAct/BioGRID) [PMID 26186194, 28514442, 33961781]; ARX (IntAct/BioGRID) [PMID 21653829]; ATRX (BioGRID) [PMID 34162889]; ATXN1 (IntAct/BioGRID) [PMID 16713569]; AURKA (IntAct/BioGRID) [PMID 26186194, 28514442, 32989298, 33961781]; AURKB (BioGRID) [PMID 31586073]; BRD4 (BioGRID) [PMID 32416067]; BRPF3 (BioGRID) [PMID 31753913]; C2CD4B (BioGRID) [PMID 33961781]; CBX3 (BioGRID) [PMID 36129980]; CBX5 (BioGRID) [PMID 36129980]; CBX8 (IntAct/BioGRID) [PMID 21282530]; CCDC71 (BioGRID) [PMID 33961781]; CECR2 (BioGRID) [PMID 31753913]; CENPF (IntAct/BioGRID) [PMID 30021884]; CFAP184 (BioGRID) [PMID 33961781]; CIC (IntAct/BioGRID) [PMID 16713569]; CLK2 (IntAct/BioGRID) [PMID 23602568, 28514442, 33961781]; COQ3 (BioGRID) [PMID 33961781]; CPNE7 (IntAct/BioGRID) [PMID 28514442]; CPSF6 (BioGRID) [PMID 35271311]; CSNK2B (BioGRID) [PMID 33961781].
SETD2 interacts with CTCFL (BioGRID) [PMID 33961781]; CUL3 (BioGRID) [PMID 35563538]; CUL7 (BioGRID) [PMID 31343991]; CXCL6 (BioGRID) [PMID 33961781]; DCAF12 (BioGRID) [PMID 37689310]; DCAF4 (BioGRID) [PMID 30945288]; DDX23 (BioGRID) [PMID 34079125]; DHX40 (BioGRID) [PMID 34079125]; DHX8 (BioGRID) [PMID 34079125]; EIF3I (BioGRID) [PMID 26344197]; ELAVL1 (BioGRID) [PMID 19322201]; ESR1 (IntAct/BioGRID) [PMID 31527615]; ESR2 (BioGRID) [PMID 29509190]; F9 (IntAct/BioGRID) [PMID 28514442, 33961781]; FGF11 (BioGRID) [PMID 33961781]; FGF12 (BioGRID) [PMID 33961781]; FGFR2 (BioGRID) [PMID 24462114]; FTSJ3 (BioGRID) [PMID 33961781]; GAN (BioGRID) [PMID 26460568]; H3-4 (BioGRID) [PMID 24412544]; H3C1 (BioGRID) [PMID 16118227, 27528607]; H3C10 (BioGRID) [PMID 16118227, 27528607]; H3C11 (BioGRID) [PMID 16118227, 27528607]; H3C12 (BioGRID) [PMID 16118227, 27528607]; H3C2 (BioGRID) [PMID 16118227, 27528607].
SETD2 interacts with H3C3 (BioGRID) [PMID 16118227, 27528607]; H3C4 (BioGRID) [PMID 16118227, 27528607]; H3C6 (BioGRID) [PMID 16118227, 27528607]; H3C7 (BioGRID) [PMID 16118227, 27528607]; H3C8 (BioGRID) [PMID 16118227, 27528607]; H4C1 (BioGRID) [PMID 30804502]; H4C11 (BioGRID) [PMID 30804502]; H4C12 (BioGRID) [PMID 30804502]; H4C13 (BioGRID) [PMID 30804502]; H4C14 (BioGRID) [PMID 30804502]; H4C15 (BioGRID) [PMID 30804502]; H4C16 (BioGRID) [PMID 30804502]; H4C2 (BioGRID) [PMID 30804502]; H4C3 (BioGRID) [PMID 30804502]; H4C4 (BioGRID) [PMID 30804502]; H4C5 (BioGRID) [PMID 30804502]; H4C6 (BioGRID) [PMID 30804502]; H4C8 (BioGRID) [PMID 30804502]; H4C9 (BioGRID) [PMID 30804502]; HNRNPL (BioGRID) [PMID 35271311]; HNRNPLL (IntAct/BioGRID) [PMID 28514442, 33961781]; HSPB8 (IntAct/BioGRID) [PMID 28514442, 33961781]; HTT (BIND/IntAct/BioGRID) [PMID 9700202, 17500595, 24412394]; IWS1 (BioGRID) [PMID 19141475, 24462114]; JMJD6 (IntAct/BioGRID) [PMID 28514442].
SETD2 interacts with KIAA0408 (BioGRID) [PMID 33961781]; LIN28A (IntAct) [PMID 34816099]; LRRTM4 (BioGRID) [PMID 33961781]; LUC7L (BioGRID) [PMID 26186194]; MDC1 (IntAct/BioGRID) [PMID 29656893]; MYCN (BioGRID) [PMID 31856871]; NAA40 (BioGRID) [PMID 33916271]; NFKBIL1 (BioGRID) [PMID 33961781]; NLE1 (BioGRID) [PMID 37689310]; NPM1 (IntAct/BioGRID) [PMID 30021884]; NUP43 (BioGRID) [PMID 37689310]; NXF2 (IntAct/BioGRID) [PMID 28514442, 33961781]; NXF2B (IntAct/BioGRID) [PMID 28514442, 33961781]; OR10H1 (BioGRID) [PMID 33961781]; PCGF1 (BioGRID) [PMID 27505670]; PIGF (BioGRID) [PMID 33961781]; PIP4K2A (IntAct/BioGRID) [PMID 28514442]; POLR2A (BioGRID) [PMID 16118227, 24462114]; PRKN (BioGRID) [PMID 35987950]; PSD2 (BioGRID) [PMID 33961781]; RAD51 (BioGRID) [PMID 24931610]; RAMP1 (BioGRID) [PMID 33961781]; RARA (BioGRID) [PMID 30021884]; RASSF8 (IntAct/BioGRID) [PMID 26496610]; RBM39 (BioGRID) [PMID 35271311].
SETD2 interacts with RIGI (BioGRID) [PMID 32513696]; RNF145 (BioGRID) [PMID 33961781]; RNGTT (BioGRID) [PMID 29395067]; RNH1 (BioGRID) [PMID 33961781]; RNPS1 (BioGRID) [PMID 33961781]; RPA1 (BioGRID) [PMID 24931610]; RSBN1 (IntAct/BioGRID) [PMID 28514442, 33961781]; SAP18 (BioGRID) [PMID 33961781]; SCARA3 (IntAct/BioGRID) [PMID 26186194, 28514442, 33961781]; SCRIB (BioGRID) [PMID 33961781]; SF3A1 (BioGRID) [PMID 35271311]; SHANK3 (IntAct/BioGRID) [PMID 21653829]; SIAH2 (BioGRID) [PMID 21988832]; SIRT6 (BioGRID) [PMID 34244565]; SLC16A11 (IntAct) [PMID 28666119]; SLC35G1 (BioGRID) [PMID 33961781]; SLFN11 (BioGRID) [PMID 33536335]; SLU7 (BioGRID) [PMID 33961781]; SMAD3 (IntAct/BioGRID) [PMID 21988832]; SMC5 (IntAct) [PMID 36373674]; SNRNP40 (BioGRID) [PMID 37689310]; SNRPA (BioGRID) [PMID 35271311]; SNRPB (BioGRID) [PMID 35271311]; SNRPC (BioGRID) [PMID 35271311]; SOX2 (IntAct/BioGRID) [PMID 23667531].
SETD2 interacts with SP110 (BioGRID) [PMID 31753913]; SPOP (BioGRID) [PMID 28805822, 31911863]; SRPK2 (BioGRID) [PMID 33961781]; SRSF6 (BioGRID) [PMID 33961781]; SSRP1 (BioGRID) [PMID 35271311]; STK11 (BioGRID) [PMID 33961781]; TERF2IP (BioGRID) [PMID 34079125]; TGFBR1 (BIND) [PMID 15761153]; TIPARP (BioGRID) [PMID 35439318]; TLE3 (BioGRID) [PMID 37689310]; TOP1 (BioGRID) [PMID 35271311]; TP53 (BioGRID) [PMID 18585004]; TRIM25 (BioGRID) [PMID 29117863]; TRIM31 (BioGRID) [PMID 34650049]; TRIM66 (BioGRID) [PMID 31753913]; TRPC4AP (IntAct/BioGRID) [PMID 28514442]; VDR (BioGRID) [PMID 33961781]; VIRMA (BioGRID) [PMID 29507755]; WDR37 (IntAct/BioGRID) [PMID 26186194, 28514442]; XPO1 (BioGRID) [PMID 26673895]; ZBTB44 (BioGRID) [PMID 33961781]; ZNF10 (BioGRID) [PMID 33961781].